# catalase activity

Organism: Candidozyma auris
Source: Gene Ontology annotations
Aspect: molecular function
Evidence codes: IEA electronic annotation

Catalysis of the reaction: 2 H2O2 = O2 + 2 H2O.

Genes annotated directly (1):
- CJI97_001841: enables, IEA

Identifier: GO:0004096
Synonyms: catalase reaction
Parent terms: is a peroxidase activity
